Relations of Homo sapiens OGDH in curated interaction databases, through Pathway Commons

OGDH interacts with ACAD9 (BioGRID) [PMID 32877691]; ACTB (BioGRID) [PMID 31536960]; AGPS (BioGRID) [PMID 31536960]; AGR2 (BioGRID) [PMID 30575818]; AIFM1 (BioGRID) [PMID 35831314]; ANLN (BioGRID) [PMID 31586073]; ANXA2 (BioGRID) [PMID 21963895]; APOE (BioGRID) [PMID 31536960]; ASCC3 (HPRD) [PMID 17000644]; ATP1B3 (BioGRID) [PMID 26344197]; ATP5F1A (BioGRID) [PMID 31536960]; ATP5F1B (IntAct/BioGRID) [PMID 28892042, 31536960]; ATP5F1C (BioGRID) [PMID 31536960]; ATP5PD (BioGRID) [PMID 26344197]; ATP5PO (BioGRID) [PMID 31536960]; ATP6V1A (BioGRID) [PMID 31536960]; ATXN1 (IntAct) [PMID 32814053]; ATXN2 (HPRD) [PMID 17000644]; ATXN2L (HPRD) [PMID 17000644]; ATXN3 (BioGRID) [PMID 30455355]; AUH (BioGRID) [PMID 32877691]; AURKAIP1 (IntAct/BioGRID) [PMID 29568061]; AURKB (BioGRID) [PMID 31586073]; BIRC3 (BioGRID) [PMID 30948266]; BRCA1 (BioGRID) [PMID 34591612].
OGDH interacts with BSG (BioGRID) [PMID 34709727]; C1QBP (IntAct/BioGRID) [PMID 28892042, 32877691]; C8orf82 (BioGRID) [PMID 32877691]; CALCOCO2 (BioGRID) [PMID 29146913]; CAPZA2 (IntAct/BioGRID) [PMID 26496610]; CCDC90B (BioGRID) [PMID 32877691]; CD81 (IntAct) [PMID 32900848]; CEBPB (BioGRID) [PMID 35831314]; CEP135 (IntAct) [PMID 35709258]; CEP152 (IntAct) [PMID 35709258]; CERS2 (BioGRID) [PMID 33961781]; CFTR (IntAct) [PMID 26618866, 29924966]; CHCHD1 (BioGRID) [PMID 32877691]; CLK3 (HPRD) [PMID 17000644]; CLPP (BioGRID) [PMID 31056398, 32628020]; COA3 (BioGRID) [PMID 31536960]; COX14 (IntAct/BioGRID) [PMID 29568061]; COX15 (BioGRID) [PMID 32877691]; COX5A (BioGRID) [PMID 26344197]; COX7A2 (BioGRID) [PMID 31536960]; CPSF7 (BioGRID) [PMID 22939629]; CRYZ (BioGRID) [PMID 32877691]; CS (BioGRID) [PMID 32877691]; CSNK1A1 (BioGRID) [PMID 35831314]; CST1 (BioGRID) [PMID 36369321].
OGDH interacts with CYB5R1 (BioGRID) [PMID 31536960]; CYB5R3 (BioGRID) [PMID 31536960]; CYC1 (BioGRID) [PMID 26344197]; CYLD (BioGRID) [PMID 31067453]; DDB2 (HPRD) [PMID 17000644]; DDX24 (BioGRID) [PMID 35864588]; DDX28 (IntAct/BioGRID) [PMID 28892042, 32877691]; DHODH (BioGRID) [PMID 22939629]; DHX30 (BioGRID) [PMID 32877691]; DLAT (IntAct/BioGRID) [PMID 22939629, 26344197, 28892042]; DLD (IntAct/BioGRID/HPRD) [PMID 9727038, 26186194, 26344197, 28514442, 28892042, 33961781 and 1 more]; DLST (IntAct/BioGRID/HPRD) [PMID 9727038, 22939629, 26344197, 28892042, 35831314]; DNAJA1 (BioGRID) [PMID 35831314]; DNAJC15 (BioGRID) [PMID 33957083]; DNAJC19 (BioGRID) [PMID 33957083]; EEF2 (BioGRID) [PMID 31536960]; EMC1 (BioGRID) [PMID 27342126]; EMC2 (BioGRID) [PMID 31536960]; ENO1 (BioGRID) [PMID 22658674]; ERAL1 (IntAct) [PMID 28892042]; ESR1 (IntAct/BioGRID) [PMID 34591612]; ESR2 (IntAct/BioGRID) [PMID 25604459, 29509190]; EXD2 (BioGRID) [PMID 32877691]; EXOSC5 (IntAct/BioGRID) [PMID 26496610]; FAM98A (HPRD) [PMID 17000644].
OGDH interacts with FASTKD2 (IntAct/BioGRID) [PMID 28892042, 32877691]; FASTKD3 (BioGRID) [PMID 32877691]; FASTKD5 (BioGRID) [PMID 32877691]; FGFR3 (IntAct/BioGRID) [PMID 35384245]; FHIP2B (IntAct) [PMID 34882091]; FKBP9 (BioGRID) [PMID 31536960]; GATD3 (BioGRID) [PMID 32877691]; GFM1 (BioGRID) [PMID 32877691]; GFM2 (BioGRID) [PMID 32877691]; GJB1 (BioGRID) [PMID 30737405]; GNG5 (BioGRID) [PMID 31536960]; GRSF1 (BioGRID) [PMID 29395067, 32877691]; HADHA (IntAct/BioGRID) [PMID 28892042, 31536960]; HADHB (BioGRID) [PMID 31536960]; HDAC6 (IntAct/BioGRID) [PMID 26496610, 35676659]; HINT2 (BioGRID) [PMID 32877691]; HNRNPL (BioGRID) [PMID 28611215]; HSCB (IntAct/BioGRID) [PMID 28380382, 33957083]; HSD17B10 (BioGRID) [PMID 22496890]; HSPA5 (IntAct) [PMID 28892042]; HSPA8 (BioGRID) [PMID 32687490]; HSPA9 (IntAct/BioGRID) [PMID 28892042, 33957083]; HSPD1 (IntAct/BioGRID) [PMID 28892042, 29568061]; HTT (IntAct) [PMID 32814053]; IMMP2L (IntAct/BioGRID) [PMID 31617661].
OGDH interacts with ISG15 (BioGRID) [PMID 16009940]; KGD4 (BioGRID) [PMID 33961781]; KIF14 (BioGRID) [PMID 31586073]; LARP7 (BioGRID) [PMID 26725010]; LATS2 (DIP) [PMID 25438054]; LBX1 (HPRD) [PMID 17000644]; LETM1 (BioGRID) [PMID 31536960]; LONP1 (BioGRID) [PMID 32877691]; LRPAP1 (HPRD) [PMID 17000644]; LRPPRC (IntAct/BioGRID) [PMID 28892042, 32877691]; LRRK2 (IntAct) [PMID 31046837]; MALSU1 (IntAct) [PMID 28892042]; MAPK6 (IntAct/BioGRID) [PMID 32707033]; MCAT (IntAct/HPRD) [PMID 17000644, 28892042]; MCU (BioGRID) [PMID 32877691]; MCUB (BioGRID) [PMID 32877691]; MCUR1 (BioGRID) [PMID 32877691]; MDH2 (BioGRID) [PMID 32877691]; MDM2 (BioGRID) [PMID 24147044]; MEIS1 (HPRD) [PMID 17000644]; METTL15 (BioGRID) [PMID 32877691]; METTL17 (BioGRID) [PMID 32877691]; MGST1 (BioGRID) [PMID 31536960]; MGST3 (IntAct) [PMID 29568061]; MICOS10 (BioGRID) [PMID 31536960].
OGDH interacts with MIEF1 (IntAct) [PMID 28892042]; MOV10 (BioGRID) [PMID 22658674]; MRM1 (BioGRID) [PMID 29568061]; MRM3 (IntAct) [PMID 28892042]; MRPL11 (BioGRID) [PMID 32877691]; MRPL13 (BioGRID) [PMID 22939629]; MRPL15 (BioGRID) [PMID 22939629]; MRPL38 (BioGRID) [PMID 22939629]; MRPL41 (BioGRID) [PMID 22939629]; MRPL54 (BioGRID) [PMID 35831314]; MRPL58 (BioGRID) [PMID 32877691]; MRPS12 (BioGRID) [PMID 32877691]; MRPS2 (BioGRID) [PMID 22939629]; MRPS26 (BioGRID) [PMID 32877691]; MRRF (BioGRID) [PMID 32877691]; MT-CO2 (BioGRID) [PMID 31536960]; MTCH2 (BioGRID) [PMID 31536960]; MTERF3 (IntAct/BioGRID) [PMID 28892042, 32877691]; MTERF4 (IntAct) [PMID 28892042]; MTFMT (BioGRID) [PMID 32877691]; MTG1 (BioGRID) [PMID 32877691]; MTG2 (IntAct/BioGRID) [PMID 28892042, 32877691]; MTIF2 (BioGRID) [PMID 32877691]; MTIF3 (BioGRID) [PMID 32877691]; MTNAP1 (BioGRID) [PMID 32877691].
OGDH interacts with MTRES1 (BioGRID) [PMID 32877691]; MTRF1 (BioGRID) [PMID 32877691]; MTRF1L (BioGRID) [PMID 32877691]; MTRFR (BioGRID) [PMID 32877691]; MYLK4 (IntAct/BioGRID) [PMID 30021884]; NCAPD3 (IntAct) [PMID 29028794]; NCF1 (IntAct/BioGRID) [PMID 30833792]; NCOR2 (HPRD) [PMID 17000644]; NDUFA6 (BioGRID) [PMID 31536960]; NDUFA8 (BioGRID) [PMID 31536960]; NDUFAB1 (IntAct) [PMID 28892042]; NDUFB4 (BioGRID) [PMID 31536960]; NDUFC2 (BioGRID) [PMID 31536960]; NDUFS1 (BioGRID) [PMID 31536960]; NDUFS2 (BioGRID) [PMID 26344197]; NDUFS3 (BioGRID) [PMID 31536960]; NDUFS4 (BioGRID) [PMID 26344197]; NDUFS5 (BioGRID) [PMID 31536960]; NDUFS8 (BioGRID) [PMID 31536960]; NDUFV1 (BioGRID) [PMID 31536960]; NGRN (BioGRID) [PMID 32877691]; NIPSNAP1 (BioGRID) [PMID 31536960]; NOA1 (IntAct) [PMID 28892042]; NRP1 (BioGRID) [PMID 34709727]; NSUN4 (IntAct) [PMID 28892042].
OGDH interacts with NTRK1 (BioGRID) [PMID 25921289]; NUFIP2 (HPRD) [PMID 17000644]; NUPR1 (BioGRID) [PMID 32780723]; NXF1 (BioGRID) [PMID 22658674]; OGDHL (DIP/BioGRID) [PMID 25438054, 33961781]; OTC (BioGRID) [PMID 32877691]; PBXIP1 (HPRD) [PMID 17000644]; PCCB (BioGRID) [PMID 31536960]; PDHA1 (IntAct/BioGRID) [PMID 22939629, 26344197, 28892042, 31536960, 34079125]; PDHB (IntAct/BioGRID) [PMID 22939629, 28892042, 31536960]; PDHX (BioGRID) [PMID 22939629]; PDK1 (IntAct/BioGRID) [PMID 28892042, 29568061]; PDK2 (IntAct) [PMID 28892042]; PDK3 (IntAct) [PMID 28892042]; PHB1 (BioGRID) [PMID 31536960]; PHB2 (BioGRID) [PMID 31536960]; PLSCR1 (IntAct/BioGRID/HPRD) [PMID 16189514]; PML (HPRD) [PMID 17000644]; PMPCA (BioGRID) [PMID 32877691]; PMPCB (BioGRID) [PMID 32877691]; POC5 (IntAct) [PMID 35709258]; POLRMT (IntAct) [PMID 28892042]; PPP3CA (BioGRID) [PMID 35831314]; PPT1 (BioGRID) [PMID 26217791]; PRDX3 (BioGRID) [PMID 31536960].
OGDH interacts with PREB (BioGRID) [PMID 31536960]; PRKN (BioGRID) [PMID 35509820]; PTCD1 (IntAct) [PMID 28892042]; RAB1A (BioGRID) [PMID 31536960]; RAB5IF (BioGRID) [PMID 31536960]; RAB7A (BioGRID) [PMID 31536960]; RBM33 (HPRD) [PMID 17000644]; RHOA (BioGRID) [PMID 31871319]; RHOG (BioGRID) [PMID 31871319]; RLF (HPRD) [PMID 17000644]; RMND1 (BioGRID) [PMID 32877691]; RPUSD3 (BioGRID) [PMID 32877691]; RPUSD4 (BioGRID) [PMID 32877691]; SCCPDH (BioGRID) [PMID 31536960]; SCFD1 (BioGRID) [PMID 22939629]; SFXN1 (BioGRID) [PMID 31536960]; SH3RF1 (DIP) [PMID 25438054]; SH3RF3 (DIP) [PMID 25438054]; SIAH2 (IntAct/DIP) [PMID 25438054]; SIRT4 (IntAct) [PMID 25525879]; SKIC3 (IntAct/BioGRID) [PMID 30021884]; SLC25A12 (BioGRID) [PMID 32877691]; SLC25A20 (BioGRID) [PMID 31536960]; SLC25A51 (BioGRID) [PMID 32877691]; SLIRP (IntAct/BioGRID) [PMID 28892042, 32877691].
OGDH interacts with SSBP1 (BioGRID) [PMID 22939629, 32877691]; STOML2 (BioGRID) [PMID 31536960]; SUCLG1 (BioGRID) [PMID 26344197]; SUCLG2 (BioGRID) [PMID 26344197]; SUMO2 (HPRD) [PMID 17000644]; SUMO3 (IntAct) [PMID 17000644]; SURF1 (BioGRID) [PMID 32877691]; TACO1 (BioGRID) [PMID 32877691]; TBRG4 (BioGRID) [PMID 32877691]; TCAIM (BioGRID) [PMID 33961781]; TEFM (BioGRID) [PMID 32877691]; TFAM (BioGRID) [PMID 32877691]; TFB1M (IntAct) [PMID 28892042]; TIMM29 (BioGRID) [PMID 32877691]; TMEM70 (BioGRID) [PMID 32877691]; TOMM22 (BioGRID) [PMID 31536960]; TOMM40 (HPRD) [PMID 17000644]; TOMM5 (BioGRID) [PMID 31536960]; TP53 (BioGRID) [PMID 32807901]; TRAP1 (BioGRID) [PMID 34079125]; TRIM25 (BioGRID) [PMID 29117863]; TRIM67 (BioGRID) [PMID 36215168]; TRMT61B (IntAct/BioGRID) [PMID 29568061]; TRUB2 (BioGRID) [PMID 32877691]; TSFM (BioGRID) [PMID 32877691].
OGDH interacts with TSR1 (BioGRID/HPRD) [PMID 17000644, 22939629]; TUFM (BioGRID) [PMID 32877691]; UNK (BioGRID) [PMID 25737280]; UQCRC1 (BioGRID) [PMID 31536960]; UQCRC2 (BioGRID) [PMID 31536960]; UQCRQ (BioGRID) [PMID 31536960]; USP13 (IntAct/BioGRID) [PMID 19615732, 27892457]; USP48 (BioGRID) [PMID 35831314]; USP5 (BioGRID) [PMID 35831314]; USP7 (BioGRID) [PMID 36243803]; VDAC1 (BioGRID) [PMID 31536960]; VDAC2 (BioGRID) [PMID 31536960]; VIRMA (BioGRID) [PMID 29507755]; VWA8 (BioGRID) [PMID 32877691]; WDR76 (BioGRID) [PMID 31353912]; YAP1 (BioGRID) [PMID 25796446]; YARS2 (IntAct) [PMID 28892042]; YBX1 (IntAct) [PMID 28892042]; ZBTB18 (IntAct) [PMID 35800763]; ZDHHC5 (IntAct) [PMID 31402609]; ZFP36L2 (BioGRID) [PMID 29449217]; ZNF782 (BioGRID) [PMID 31536960]; ZRANB1 (BioGRID) [PMID 35944360].
OGDH is in a complex with DLD (CORUM) [PMID 29211711]; DLST (CORUM) [PMID 29211711]; KAT2A (CORUM) [PMID 29211711].